GO term: substance P catabolic process
Species: Macaca mulatta
Database: Gene Ontology annotations
Description: The chemical reactions and pathways resulting in the breakdown of the neuropeptide substance P.
Identifier: GO:0010814
Parent terms: is a neuropeptide catabolic process
Aspect: biological process
Evidence codes: IEA electronic annotation

Genes annotated directly (3):
- ACE (angiotensin I converting enzyme): involved in, IEA
- MME (membrane metalloendopeptidase): involved in, IEA
- ECE1 (endothelin converting enzyme 1): involved in, IEA
